ZNF827 (zinc finger protein 827)
Homo sapiens, ChEA3, ARCHS4 co-expression library

Content: the 300 genes whose expression follows the factor's most closely across public RNA-seq samples

Co-expressed genes (300):
CFL1P6, FLRT2, AUTS2, RPS11P6, TTC3, OAZ1, TP53BP1, ZNF532, ABI2, BPTF, CYBA, NPAS3, KIAA1549, POGZ, MAP1B, ZNF462, FZD3, BRD3, NCAM1, NPIPA8, MPDZ, MYEF2, NREP, ZNF608, ENAH,
BMPR1B, ARPC1B, STOX2, PBX1, NFIA, MAGI2, GTF2IP1, MAP2, CDH2, DCLK2, LMAN2, TRIM2, RUFY3, RSF1, NUDT3, TAGLN2, CCSAP, PRELID1, SOX9, DZIP1, TUB, CEBPB, ZFHX4, BICD1, PTPRD,
TUBA1A, CLIC1, GPX1, METAP1, DCLK1, NOVA1, PPP4C, MGAT1, PFN1, SOX2, ARID1B, MYT1L, PPP1R9A, KIAA0408, ADRM1, ADGRL3, RAB5C, POU3F3, BEX1, DPYSL2, SNRPB, FBXW7, NBEA, KIF1B, CHD9,
SORBS2, MAGI1, TYROBP, KMT2A, CTNND2, DACH1, RBFOX2, IMPDH1, ZNF618, CREG1, EIF3G, RPN1, SEMA6A, GRIA1, TMEM178B, EFHD2, PRR13, EMP3, PTMAP1, TMBIM1, TNRC6B, TWF2, MAP6, MARK1, ARNT2,
MSI2, VAMP8, PPP1CA, FCER1G, GSTO1, VASP, SMARCD2, KIDINS220, FTH1, SOX4, ASXL3, NTRK3, LRRC49, TPD52L2, PHIP, BCAP31, STXBP2, DRP2, ITGB2, CAMSAP2, MARCKS, CDK5R1, IL17RD, ANXA11, ZNF292,
SHKBP1, TALDO1, FTL, QKI, RPS6KA1, HCK, KAT6B, BEX2, FER, USP32P1, S100A11, NINJ1, SEPTIN3, RAB33B, CD68, COPE, EEF1D, TSPO, SGCB, CYC1, PLEKHO2, CHD7, PYGL, LRRN1, ZBTB20,
ISY1-RAB43, NLGN4X, RHOG, OSTF1, SQOR, GRN, HIPK2, FCGRT, DYNC1I2, NCOA6, MAN2B1, FAM153B, UNC93B1, ELOVL1, GNB2, KIF21A, LSAMP, IFI30, PAK3, RNH1, TOX3, MAGED4B, ILDR2, TNIK, MPP1,
APH1A, PPIF, GPR161, CERS2, CXXC4, MYH10, AKAP11, CSRNP3, ARL10, ARAP1, ZNF521, NEXMIF, TCAF1, TCIRG1, PPP2R2B, CBX5, C1QBP, HCLS1, CDON, AKAP9, HLA-E, GUK1, OGFR, CTSS, ADNP,
CAPG, NFIB, ARRB2, ARPC4, PILRA, PLEKHA5, ATRX, FERMT3, PLBD1, GABRB3, PNP, SREK1, LUC7L3, RAB1B, FAT3, CASK, WNK3, SCHIP1, MAGI3, NHSL1, RER1, GRK6, GAP43, POU2F1, RBM42,
CAPZB, DPYSL3, OSBPL9P4, LAPTM5, TNFRSF1B, EIF4G3, ZKSCAN1, CCR1, CEP290, RPS2P5, ATXN2, HNRNPA1P68, HEXB, KALRN, TYMP, RALY, MYL12A, SYT11, ZIC1, SLC35F1, AFF3, IKBKG, SOX11, GPR137C, ZNF423,
RASAL2, CD4, NCF2, CDH4, SPI1, RUFY2, ELF4, NMNAT2, NADK, BDP1, ARF1, POU3F2, OSCAR, GPSM3, ZC2HC1A, ELAVL3, WDR1, AKT3, ZBTB7B, RNASET2, BMPR2, CNTNAP2, IRAK1, CMTM6, RAB35,
BTF3L4, CEP97, MAPT, SALL2, ST8SIA2, ID4, TGFB1, FGR, NPIPA7, NCOA4, RBM25, VANGL2, ABAT, PFN2, JTB, FNBP1L, TCF4, ZFP14, KIF5C, RNFT2, SDF4, SIGLEC9, INTU, LRRC59, NOC2L
